PMC10363146-41598 2023 38681 MOESM1 ESM.pdf-509-ELF4 ELF4
Homo sapiens, Enrichr library Rummagene transcription factors

Study: PMC10363146
Set type: gene sets mined from supplementary tables of open-access papers
Resource: https://rummagene.com/

Genes (25):
KLF14 COL18A1 BAZ2A CRIPT TRIM37 CD2AP SH3BP2 UHMK1 HELLS NCALD CORO1C AMBN GARIN4 UBE2R2 HADHB ESM1 TRIM59 CNTNAP2 POLR3K GPRC5C SEC22B MAPRE1 H2AC21 PROSER2 RELA
